Kinase: MARK4 (microtubule affinity regulating kinase 4)
Species: Homo sapiens
Database: KEA3, STRING.bind library
Content: physical partners from STRING

Interacting proteins (116):
ACTR1A AHI1 AKAP9 ALMS1 B9D1 B9D2 BLOC1S2 BRCA1 C2CD3 CC2D2A CCP110 CDK1 CDK18 CDK5RAP2 CEP131 CEP135 CEP152 CEP162 CEP164 CEP192 CEP250 CEP290 CEP41 CEP43 CEP57
CEP63 CEP70 CEP72 CEP76 CEP78 CEP83 CEP89 CEP97 CETN2 CKAP5 CLASP1 CNTRL CPAP CSNK1D CSNK1E DCTN2 DCTN3 DYNC1H1 DYNC1I2 DYNLL1 FBF1 HAUS1 HAUS2 HAUS3 HAUS4
HAUS5 HAUS6 HAUS7 HAUS8 HSP90AA1 IQCB1 KIF24 KSR1 KSR2 MAPRE1 MKS1 MZT1 MZT2A MZT2B NDE1 NEDD1 NEK2 NINL NLRP3 NPHP1 NPHP4 ODF2 OFD1 PAFAH1B1 PCM1
PCNT PDE4B PLK1 PLK4 PPARG PPP2R1A PRKACA PRKAR2B RAB11A RAB3IP RPGRIP1L SCLT1 SDCCAG8 SFI1 SFN SSNA1 TCTN1 TCTN2 TCTN3 TMEM216 TMEM67 TOPORS TTBK2 TUBA1A TUBA4A
TUBB TUBB4A TUBB4B TUBG1 TUBG2 TUBGCP2 TUBGCP3 TUBGCP4 TUBGCP5 TUBGCP6 YWHAB YWHAE YWHAG YWHAH YWHAQ YWHAZ
